# mannosyl-oligosaccharide 1,2-alpha-mannosidase activity

Organism: Candida albicans SC5314
Source: Gene Ontology annotations
Aspect: molecular function
Evidence codes: IBA biological aspect of ancestor; IDA direct assay; IEA electronic annotation; ISA sequence alignment

Catalysis of the hydrolysis of the terminal (1->2)-linked alpha-D-mannose residues in an oligo-mannose oligosaccharide.

Genes annotated directly (2):
- AMS1 (alpha-mannosidase): enables, IEA
- MNS1 (mannosyl-oligosaccharide 1,2-alpha-mannosidase): enables, IDA PMID:19057825; ISA PMID:17933909; IBA

Identifier: GO:0004571
Parent terms: is a mannosyl-oligosaccharide mannosidase activity
